Structure: pronephric glomerular basement membrane
Species: Danio rerio
Database: Alliance of Genome Resources curated wild-type expression
Description: Membrane between the pronephric podocytes and the pronephric glomerular capillaries.  It is a trilaminar structure composed of the fused basement membranes of the glomerular capillaries and basement membrane of the podocytes.  The capillary membranes touch the GBM at contact points that are separated by pores.  The membrane is semi-permeable allowing water and small molecules to pass into the renal capsular space.
Identifier: ZFA:0005313
Synonyms: pronephric glomerular filtration membrane
Parent terms: is a anatomical entity; is a basal lamina; part of pronephric glomerulus
Aspect: zebrafish anatomy

Genes expressed here (2):
- nphs1 (NPHS1 adhesion molecule, nephrin): (Larval:Day 4, immunohistochemistry) PMID:23324868; (Larval:Day 4, immunohistochemistry) PMID:24337247; 2 more
- nphs2 (NPHS2 stomatin family member, podocin): (Larval:Day 4, immunohistochemistry) PMID:24337247
